Organism: Macaca mulatta
Source: Gene Ontology annotations
Aspect: biological process
Evidence codes: IBA biological aspect of ancestor

Genes annotated directly: involved in, IBA (20):
- A0A5F7Z919
- A0A5F8A6E2
- A0A5F8AGU7
- AZGP1 (alpha-2-glycoprotein 1, zinc-binding)
- H9H2Y6
- H9H333
- LOC100426197 (class I histocompatibility antigen, Gogo-B*0101 alpha chain)
- LOC106995452 (saoe class I histocompatibility antigen, A alpha chain-like)
- LOC106998081 (UL-16 binding protein 5)
- LOC694076 (UL16-binding protein 6)
- LOC694135 (UL16-binding protein 3)
- LOC694341 (UL16-binding protein 1)
- LOC694372 (class I histocompatibility antigen, Gogo-B*0103 alpha chain-like)
- LOC694466 (UL16-binding protein 2)
- LOC694600 (UL16-binding protein 2)
- LOC719702 (HLA class I histocompatibility antigen, B-46 alpha chain-like)
- LOC720132
- MAMU-A3 (major histocompatibility complex, class I, A)
- MAMU-E (major histocompatibility complex, class I, E)
- MAMU-F (major histocompatibility complex, class I, F)

GO term: antigen processing and presentation of endogenous peptide antigen via MHC class I via ER pathway, TAP-independent
The process in which an antigen-presenting cell expresses a peptide antigen of endogenous origin on its cell surface in association with an MHC class I protein complex following intracellular transport via a TAP-independent ER pathway. The peptide is typically a fragment of a larger endogenous protein which has been degraded within the cell and becomes associated with the MHC class I molecule in the ER following transport from the cytosol via a TAP-independent pathway. Class I here refers to classical class I molecules.
Identifier: GO:0002486
Synonyms: endogenous peptide antigen processing and presentation via MHC class I via ER pathway, TAP-independent; TAP-independent antigen processing and presentation of endogenous peptide antigen via MHC class I via ER pathway; TAP-independent endogenous peptide antigen processing and presentation via MHC class I via ER pathway
Parent terms: is a antigen processing and presentation of endogenous peptide antigen via MHC class I via ER pathway
